# PMC4060771-170289.f1.pdf-597-PEG3 PEG3

Organism: Homo sapiens
Source: Enrichr library Rummagene transcription factors
Set type: gene sets mined from supplementary tables of open-access papers
Resource: https://rummagene.com/

Genes (57):
ACSL6, ADH1A, ADH1B, ADH1C, ADIPOQ, AGT, AQP8, ASCL2, AXDND1, BMP8A, BMP8B, CA1, CA4, CCL20, CCL22, CDHR5, CEACAM21, CLCA4, CXCL1, CXCL2, CXCL3, DSG3, FABP4, GPR15LG, GUCA2A,
GUCA2B, HCAR2, HCAR3, LBP, MAGEA1, MAGEA10, MAGEA11, MAGEA12, MAGEA2, MAGEA2B, MAGEA3, MAGEA4, MAGEA6, MAGEA8, MAGEA9, MAGEA9B, MMP1, MMP3, MS4A12, MXD1, MYH11, NOX1, NXPE4, PCK1, PLIN1,
PLIN4, RTL5, S100B, SAA1, SAA2, SLC26A3, ZG16

Study: PMC4060771
